Organism: Rattus norvegicus
Source: Alliance of Genome Resources disease annotations
Evidence codes: IEA electronic annotation

Associated genes (2):
- Lmbr1 (limb development membrane protein 1): implicated via orthology, IEA based on LMBR1 (Hsa)
- Shh (sonic hedgehog signaling molecule): implicated via orthology, IEA based on SHH (Hsa)

Disease: hypoplastic or aplastic tibia with polydactyly
A syndrome characterized by preaxial polydactyly of the hands and feet and hypoplasia or aplasia of the tibia that has material basis in heterozygous mutation in the SHH regulatory region (ZRS) located in intron 5 of the LMBR1 gene on chromosome 7q36.3.
Identifier: DOID:0111564
Synonyms: absence of tibia with polydactyly; absent tibia-polydactyly syndrome; hypoplasia of tibia with polydactyly; hypoplasia or aplasia of tibia with polydactyly; hypoplastic tibiae-postaxial polydactyly syndrome; polydactyly with absent tibia
Parent terms: is a autosomal dominant disease; is a polydactyly; is a syndrome; is a Ectromelia; is a Absence of Tibia
